# Unfavorable prognostic genes in Cervical Squamous Cell Carcinoma and Endocervical Adenocarcinoma (TCGA)

Organism: Homo sapiens
Source: Human Protein Atlas

Genes (491):
- HUS1: (potential, p 2.34e-4)
- TSPAN31: (potential, p 7.92e-5)
- PAWR: (potential, p 9.65e-4)
- CANT1: (potential, p 1.78e-4)
- ACTN1: (potential, p 1.49e-4)
- PFKFB4: (potential, p 7.92e-4)
- CAV2: (potential, p 6.78e-4)
- PALM2AKAP2: (potential, p 1.88e-5)
- DBN1: (potential, p 6.85e-4)
- MTHFD1L: (potential, p 1.92e-4)
- CEP170B: (potential, p 5.80e-4)
- PHF23: (potential, p 4.05e-4)
- WNT3: (potential, p 7.56e-4)
- PDIA6: (potential, p 6.15e-4)
- FAM20C: (potential, p 1.09e-4)
- ADAMTSL2: (potential, p 9.20e-4)
- BACE1: (potential, p 7.73e-5)
- ZNF615: (potential, p 1.65e-4)
- DDOST: (potential, p 1.81e-5)
- PDE4D: (potential, p 4.94e-4)
- CXCL8: (potential, p 6.85e-7)
- GRB10: (potential, p 7.76e-4)
- LEPROT: (potential, p 1.47e-4)
- C3orf38: (potential, p 4.74e-4)
- FN1: (potential, p 8.26e-4)
- MMP1: (potential, p 8.52e-5)
- PRKD3: (potential, p 7.12e-4)
- RND1: (potential, p 2.89e-4)
- TLN1: (potential, p 7.71e-4)
- ASCC1: (potential, p 1.49e-5)
- HEATR1: (potential, p 7.73e-4)
- LDHA: (potential, p 9.33e-4)
- MMP3 (matrix metallopeptidase 3): (potential, p 4.29e-4)
- IER5L (immediate early response 5 like): (potential, p 8.98e-5)
- ZNF628: (potential, p 6.24e-4)
- SERPINH1: (potential, p 1.39e-5)
- TAX1BP1: (potential, p 5.84e-5)
- CLCF1: (potential, p 6.03e-4)
- CHMP4C (charged multivesicular body protein 4C): (potential, p 4.58e-6)
- CYP51A1: (potential, p 3.28e-5)
- GTF2F2: (potential, p 5.17e-4)
- MSL3 (MSL complex subunit 3): (potential, p 1.22e-4)
- CAPN15 (calpain 15): (potential, p 4.09e-4)
- GPR4: (potential, p 2.77e-4)
- ZNF696 (zinc finger protein 696): (potential, p 1.58e-4)
- ZNF143: (potential, p 1.26e-5)
- LOXL2: (potential, p 4.72e-4)
- MYO6: (potential, p 4.32e-4)
- LRFN4 (leucine rich repeat and fibronectin type III domain containing 4): (potential, p 8.89e-4)
- CTU1: (potential, p 7.91e-4)
- GEMIN5: (potential, p 3.85e-5)
- FAR2: (potential, p 2.19e-4)
- ZNF134 (zinc finger protein 134): (potential, p 5.84e-5)
- PTPRM: (potential, p 1.42e-4)
- FRMD4B: (potential, p 4.41e-4)
- SLC39A1: (potential, p 5.99e-4)
- HEXA: (potential, p 3.41e-4)
- RRBP1: (potential, p 6.34e-5)
- ARID3A: (potential, p 3.59e-6)
- ARHGAP32: (potential, p 4.18e-4)
- CDKL3: (potential, p 1.27e-5)
- CA9: (potential, p 9.05e-4)
- GALNT2: (potential, p 4.59e-5)
- DHCR7: (potential, p 2.44e-4)
- LIF: (potential, p 2.62e-6)
- SNRNP35: (potential, p 7.28e-4)
- DLL4: (potential, p 4.02e-4)
- SEMA3A: (potential, p 1.12e-4)
- SPP1: (potential, p 2.71e-4)
- ITGB3: (potential, p 1.29e-5)
- KHNYN (KH and NYN domain containing): (potential, p 1.32e-4)
- PRRC2C: (potential, p 4.53e-4)
- NEK6: (potential, p 1.09e-4)
- TM7SF3: (potential, p 9.69e-4)
- MED30: (potential, p 7.50e-4)
- RHBDF2: (potential, p 2.51e-4)
- FASN: (potential, p 8.58e-6)
- ZNF724: (potential, p 8.39e-4)
- COG3 (component of oligomeric golgi complex 3): (potential, p 4.29e-4)
- MMP15: (potential, p 5.71e-5)
- SCRIB: (potential, p 2.73e-5)
- CNOT3: (potential, p 8.13e-4)
- APLN: (potential, p 4.44e-4)
- WDR3: (potential, p 2.62e-4)
- NFKBIB: (potential, p 6.68e-4)
- TRIM4: (potential, p 9.52e-4)
- LASP1: (potential, p 1.82e-4)
- TPR: (potential, p 1.35e-4)
- RGS16: (potential, p 3.25e-4)
- MOCS1: (potential, p 3.97e-5)
- IMPA1: (potential, p 5.85e-4)
- PCDHGA10: (potential, p 2.67e-5)
- HEATR3: (potential, p 7.65e-4)
- XPO4: (potential, p 5.06e-4)
- HMGCR (3-hydroxy-3-methylglutaryl-CoA reductase): (potential, p 3.95e-6)
- DDX41: (potential, p 9.78e-4)
- FKBP10: (potential, p 8.49e-4)
- ZC3HAV1L: (potential, p 4.28e-5)
- ZNF316: (potential, p 1.63e-4)
- LOXL3: (potential, p 4.41e-4)
- VEGFA: (potential, p 8.18e-4)
- ZNF780A: (potential, p 7.41e-5)
- ZNF845: (potential, p 7.30e-4)
- PDP2: (potential, p 3.71e-4)
- IARS2: (potential, p 7.99e-4)
- DDR1: (potential, p 8.28e-4)
- TMEM181: (potential, p 2.15e-6)
- POFUT4: (potential, p 1.45e-4)
- GLB1: (potential, p 2.56e-5)
- ITGB1BP1: (potential, p 2.37e-4)
- INPP5E (inositol polyphosphate-5-phosphatase E): (potential, p 8.48e-4)
- CCN1 (cellular communication network factor 1): (potential, p 1.14e-4)
- P4HA2: (potential, p 1.17e-4)
- ZNF267: (potential, p 2.93e-4)
- POLR3B: (potential, p 3.40e-4)
- PIGG: (potential, p 1.39e-4)
- DPY19L4: (potential, p 1.01e-4)
- ABCD4: (potential, p 1.78e-4)
- XRN2: (potential, p 6.15e-5)
- KIAA0040: (potential, p 4.94e-4)
- FHIP1B: (potential, p 9.62e-4)
- KLHL28: (potential, p 2.19e-4)
- POLDIP2: (potential, p 3.56e-4)
- MEGF8: (potential, p 1.59e-4)
- ELK3 (ETS transcription factor ELK3): (potential, p 3.30e-4)
- PTK7: (potential, p 2.16e-4)
- MED18: (potential, p 8.16e-4)
- SPTBN1: (potential, p 8.20e-4)
- NUDT15: (potential, p 2.90e-4)
- EREG: (potential, p 8.82e-6)
- FYRD1: (potential, p 8.53e-4)
- TMEM127: (potential, p 8.01e-4)
- TMEM184A (transmembrane protein 184A): (potential, p 4.34e-4)
- MBD3: (potential, p 7.90e-4)
- CHPF2 (chondroitin polymerizing factor 2): (potential, p 3.41e-5)
- PGK1: (potential, p 1.48e-4)
- CHD9: (potential, p 5.39e-4)
- TBC1D14: (potential, p 2.54e-4)
- SRGAP2: (potential, p 9.29e-4)
- ZNF235: (potential, p 3.22e-4)
- TNPO3: (potential, p 4.86e-4)
- C1RL: (potential, p 1.90e-4)
- ADCY7: (potential, p 2.01e-4)
- SLC16A3: (potential, p 4.92e-4)
- NFKBIZ (NFKB inhibitor zeta): (potential, p 2.30e-4)
- TMEM102: (potential, p 6.11e-4)
- CERCAM: (potential, p 3.63e-5)
- SEC24B: (potential, p 4.82e-4)
- CHD7: (potential, p 9.55e-4)
- SSR3: (potential, p 3.48e-4)
- NAT14: (potential, p 2.18e-4)
- HERPUD2: (potential, p 7.73e-6)
- GARRE1: (potential, p 6.87e-4)
- AFDN: (potential, p 1.36e-4)
- PVR: (potential, p 1.01e-4)
- ZNF282: (potential, p 2.93e-4)
- DIAPH3: (potential, p 3.05e-4)
- LRRC14: (potential, p 7.03e-4)
- INPP5A: (potential, p 7.84e-4)
- SAP18: (potential, p 4.15e-4)
- IFNGR2: (potential, p 1.58e-4)
- ATP13A2: (potential, p 6.71e-4)
- PGM3 (phosphoglucomutase 3): (potential, p 6.76e-4)
- PTPRB (protein tyrosine phosphatase receptor type B): (potential, p 1.92e-4)
- FLII: (potential, p 5.11e-4)
- FOXK1: (potential, p 8.67e-4)
- INSIG2: (potential, p 4.23e-4)
- PLOD1: (potential, p 5.08e-4)
- PTPRN: (potential, p 5.99e-4)
- TMOD3: (potential, p 2.69e-5)
- CIBAR1: (potential, p 9.84e-4)
- YWHAG: (potential, p 2.92e-5)
- TIMM10B: (potential, p 2.16e-4)
- FAM241A: (potential, p 1.34e-4)
- TNFRSF10D: (potential, p 9.48e-4)
- BCAT1: (potential, p 2.15e-4)
- PTPN12: (potential, p 3.32e-6)
- C1orf74: (potential, p 9.77e-6)
- ZBTB2: (potential, p 5.61e-4)
- ZNF197: (potential, p 2.38e-4)
- EPHB4: (potential, p 4.44e-4)
- USHBP1: (potential, p 7.67e-4)
- NDUFA3: (potential, p 2.88e-4)
- TFRC: (potential, p 1.85e-4)
- AKIRIN1: (potential, p 2.33e-4)
- SMIM15: (potential, p 9.09e-5)
- DEPP1: (potential, p 3.66e-4)
- RAB11FIP5: (potential, p 4.35e-4)
- DOCK1: (potential, p 4.76e-4)
- ITGA5: (potential, p 4.44e-5)
- USP53: (potential, p 7.61e-4)
- NOD1: (potential, p 5.99e-5)
- SLC19A1 (solute carrier family 19 member 1): (potential, p 3.07e-5)
- EPN2: (potential, p 4.76e-4)
- ZSCAN21: (potential, p 1.80e-5)
- NME4: (potential, p 8.32e-4)
- SH3D19 (SH3 domain containing 19): (potential, p 5.84e-4)
- CASP8: (potential, p 5.48e-4)
- ADGRL2: (potential, p 3.37e-4)
- TMEM165 (transmembrane protein 165): (potential, p 2.96e-5)
- MAP7: (potential, p 1.14e-5)
- SCAMP1: (potential, p 3.98e-4)
- MAF1 (MAF1 negative regulator of RNA polymerase III): (potential, p 7.58e-4)
- ZDHHC4: (potential, p 9.52e-4)
- LATS2 (large tumor suppressor kinase 2): (potential, p 1.23e-5)
- P4HA1: (potential, p 1.27e-4)
- PTTG1IP: (potential, p 9.21e-4)
- DUSP4: (potential, p 5.25e-4)
- GALNT3: (potential, p 7.09e-4)
- RBM7: (potential, p 7.74e-6)
- CAVIN3: (potential, p 2.65e-4)
- CNOT4 (CCR4-NOT transcription complex subunit 4): (potential, p 6.95e-5)
- RAB3IL1: (potential, p 2.79e-4)
- RALA: (potential, p 3.66e-4)
- EBPL: (potential, p 4.73e-4)
- PDK1: (potential, p 1.61e-6)
- ARF3 (ARF GTPase 3): (potential, p 1.28e-4)
- MACIR: (potential, p 6.35e-4)
- KIFC2: (potential, p 3.16e-4)
- MED15 (mediator complex subunit 15): (potential, p 2.56e-4)
- LAMA4: (potential, p 3.59e-4)
- COPB1: (potential, p 9.95e-4)
- CD46: (potential, p 1.33e-4)
- HIGD1A: (potential, p 1.11e-4)
- POSTN (periostin): (potential, p 8.97e-4)
- EPRS1: (potential, p 9.92e-4)
- CAP1: (potential, p 5.53e-5)
- TTPAL: (potential, p 2.65e-4)
- ZFAT: (potential, p 6.60e-4)
- TNIP1: (potential, p 5.59e-4)
- CLMP: (potential, p 5.38e-4)
- VPS18: (potential, p 7.99e-4)
- C1QTNF6: (potential, p 1.73e-4)
- IL1B: (potential, p 5.36e-5)
- FKBP14: (potential, p 9.22e-4)
- ZDHHC9: (potential, p 7.14e-5)
- SEPTIN9: (potential, p 8.78e-4)
- APBB2 (amyloid beta precursor protein binding family B member 2): (potential, p 1.92e-6)
- NOCT: (potential, p 2.93e-4)
- SLC24A1 (solute carrier family 24 member 1): (potential, p 4.38e-4)
- URB1 (URB1 ribosome biogenesis factor): (potential, p 3.28e-4)
- NRP1 (neuropilin 1): (potential, p 2.16e-6)
- DIXDC1: (potential, p 1.05e-4)
- TSKU: (potential, p 2.76e-4)
- GRAMD1A (GRAM domain containing 1A): (potential, p 5.08e-4)
- HNRNPUL2: (potential, p 8.43e-4)
- SLC25A15: (potential, p 2.36e-5)
- ERG: (potential, p 2.11e-9)
- TGFBI (transforming growth factor beta induced): (potential, p 2.21e-4)
- QSER1: (potential, p 4.46e-4)
- SMAD7: (potential, p 1.76e-4)
- TRAM1: (potential, p 7.32e-4)
- SLC35B2: (potential, p 2.01e-4)
- TMEM33: (potential, p 2.53e-4)
- ADAM10: (potential, p 3.94e-4)
- ZNF22 (zinc finger protein 22): (potential, p 8.30e-4)
- RIMS3: (potential, p 8.97e-4)
- CFL1: (potential, p 9.34e-5)
- ZFP69B: (potential, p 5.03e-5)
- KDELR2: (potential, p 3.73e-5)
- WBP4 (WW domain binding protein 4): (potential, p 8.68e-4)
- SPINT1: (potential, p 6.56e-4)
- SEC63: (potential, p 1.23e-4)
- MBOAT2: (potential, p 2.05e-4)
- SGMS2: (potential, p 2.58e-4)
- DSG2: (potential, p 1.72e-4)
- PIGV: (potential, p 2.36e-4)
- IER5: (potential, p 5.56e-4)
- IFNAR2: (potential, p 3.54e-4)
- CYP27B1: (potential, p 2.54e-5)
- KRAS: (potential, p 4.34e-4)
- TBL2: (potential, p 1.44e-5)
- MARCKS: (potential, p 3.52e-4)
- SHF: (potential, p 1.53e-6)
- SLC41A1: (potential, p 5.99e-4)
- RO60 (Ro60, Y RNA binding protein): (potential, p 4.25e-4)
- KCTD10: (potential, p 6.39e-4)
- SLC12A6: (potential, p 9.32e-4)
- ADGRE2: (potential, p 6.87e-4)
- CAPZA2: (potential, p 7.17e-4)
- HECW1: (potential, p 3.95e-4)
- KYNU: (potential, p 8.56e-4)
- SGPP1: (potential, p 5.68e-5)
- PLOD3: (potential, p 2.58e-6)
- HOXA1: (potential, p 4.13e-4)
- HK2: (potential, p 6.10e-4)
- MKLN1: (potential, p 4.65e-4)
- RPL8: (potential, p 1.51e-4)
- PLOD2: (potential, p 2.66e-4)
- BPNT1: (potential, p 8.51e-4)
- ENSG00000249590: (potential, p 7.90e-4)
- INHBA: (potential, p 5.35e-5)
- NCOR2: (potential, p 3.73e-4)
- OTUB2: (potential, p 8.68e-5)
- DHODH: (potential, p 1.51e-4)
- RAB1A: (potential, p 4.73e-4)
- ARAP3: (potential, p 6.14e-4)
- GMEB1: (potential, p 2.08e-4)
- PPA1: (potential, p 7.28e-5)
- CPLX1: (potential, p 2.55e-5)
- GARIN1A: (potential, p 7.28e-4)
- CXCL5: (potential, p 4.41e-4)
- CPE: (potential, p 6.62e-4)
- CDA: (potential, p 6.44e-4)
- HIVEP2: (potential, p 1.90e-4)
- TANC2: (potential, p 6.14e-4)
- SMTN: (potential, p 9.59e-4)
- ACLY: (potential, p 5.56e-4)
- MSMO1: (potential, p 9.73e-4)
- SERINC3: (potential, p 1.80e-7)
- HSF1: (potential, p 5.74e-4)
- FOXO3: (potential, p 5.28e-4)
- NHEJ1: (potential, p 8.43e-4)
- CGREF1: (potential, p 9.77e-4)
- ZBED8L: (potential, p 1.38e-4)
- VPS41: (potential, p 8.86e-4)
- PABPC4: (potential, p 9.65e-4)
- TPP2: (potential, p 1.29e-4)
- ESM1: (potential, p 1.66e-6)
- ZNF695: (potential, p 2.30e-5)
- COQ9: (potential, p 6.65e-5)
- ZNF813: (potential, p 6.96e-4)
- HOXA3 (homeobox A3): (potential, p 7.40e-4)
- SDF4 (stromal cell derived factor 4): (potential, p 4.18e-4)
- CHPF: (potential, p 3.07e-5)
- TOMM20: (potential, p 1.31e-4)
- AIG1: (potential, p 1.21e-4)
- KIRREL1: (potential, p 2.28e-4)
- ANGPT2: (potential, p 2.43e-4)
- CXCL2: (potential, p 2.67e-5)
- URGCP: (potential, p 3.71e-5)
- IL11: (potential, p 3.35e-4)
- RRS1: (potential, p 5.61e-5)
- CCDC91: (potential, p 1.98e-4)
- GART: (potential, p 2.99e-4)
- SEC24A: (potential, p 9.20e-4)
- CRNKL1: (potential, p 1.26e-4)
- TNC: (potential, p 8.42e-4)
- ANLN: (potential, p 1.47e-4)
- RIPK2: (potential, p 9.06e-4)
- ARSJ (arylsulfatase family member J): (potential, p 1.16e-4)
- SKIL: (potential, p 2.42e-4)
- CBX3: (potential, p 2.74e-4)
- VARS1: (potential, p 1.75e-4)
- TMED2: (potential, p 3.36e-5)
- PICALM: (potential, p 9.94e-4)
- PLEC: (potential, p 3.42e-4)
- SCARB2: (potential, p 8.25e-4)
- DROSHA: (potential, p 4.04e-4)
- EIF3A: (potential, p 1.73e-4)
- ENPP1: (potential, p 7.86e-4)
- TXLNG: (potential, p 9.49e-5)
- FSTL3: (potential, p 2.86e-4)
- GORASP2: (potential, p 2.84e-4)
- TOB2: (potential, p 3.12e-4)
- FBXL19: (potential, p 1.21e-5)
- MPZL1: (potential, p 3.51e-5)
- ITPR1: (potential, p 5.26e-5)
- CXCL1 (C-X-C motif chemokine ligand 1): (potential, p 5.42e-4)
- ZBTB47: (potential, p 6.36e-5)
- EMC3: (potential, p 4.27e-4)
- STXBP5: (potential, p 1.62e-4)
- ARPC5: (potential, p 7.20e-4)
- SEZ6L2: (potential, p 2.21e-4)
- PRKAR1B: (potential, p 7.06e-4)
- SLC22A3: (potential, p 6.44e-5)
- PATJ: (potential, p 1.80e-4)
- BOP1: (potential, p 1.98e-4)
- FNDC3B: (potential, p 1.43e-6)
- LPP: (potential, p 1.26e-4)
- ARL8A: (potential, p 8.50e-5)
- CHCHD2: (potential, p 5.65e-4)
- COPG2: (potential, p 5.86e-4)
- TMEM170A: (potential, p 4.95e-5)
- IKBIP: (potential, p 6.69e-4)
- FABP4: (potential, p 3.03e-4)
- BACE2: (potential, p 1.63e-7)
- PXDN: (potential, p 1.95e-4)
- ST3GAL1: (potential, p 6.79e-4)
- SMYD2: (potential, p 9.97e-6)
- BAIAP2L1: (potential, p 1.37e-4)
- PROS1: (potential, p 1.88e-4)
- AMBRA1: (potential, p 9.29e-4)
- MTMR11: (potential, p 7.17e-4)
- LRP10: (potential, p 2.42e-4)
- SERINC2: (potential, p 4.50e-4)
- DARS1: (potential, p 2.17e-4)
- MEST: (potential, p 8.55e-4)
- IGF1R: (potential, p 7.78e-4)
- PPP1R16A: (potential, p 9.72e-4)
- SAMTOR: (potential, p 9.01e-4)
- ANO6: (potential, p 3.96e-4)
- ZNF219: (potential, p 1.69e-5)
- CYB5R4: (potential, p 6.57e-6)
- ZBTB22: (potential, p 2.56e-4)
- SULF2: (potential, p 4.86e-4)
- TMUB1: (potential, p 1.59e-4)
- MCTP1: (potential, p 4.88e-4)
- NABP1: (potential, p 4.86e-4)
- ACTR2: (potential, p 1.36e-4)
- SUV39H2: (potential, p 1.03e-4)
- BHLHE40: (potential, p 6.37e-4)
- SND1: (potential, p 4.64e-4)
- SACK1H: (potential, p 2.81e-4)
- TRIM25: (potential, p 3.28e-4)
- FKRP: (potential, p 8.08e-4)
- AGPS: (potential, p 8.91e-5)
- PGM1 (phosphoglucomutase 1): (potential, p 3.32e-4)
- FIZ1: (potential, p 7.81e-4)
- RAB2A: (potential, p 6.11e-4)
- ZSCAN12: (potential, p 9.38e-4)
- ABL2: (potential, p 4.55e-4)
- SPINT2: (potential, p 3.40e-4)
- ZNF708: (potential, p 4.58e-4)
- CLDN12: (potential, p 1.99e-5)
- FLOT1: (potential, p 1.29e-4)
- CNIH1: (potential, p 1.13e-4)
- MYBBP1A: (potential, p 1.46e-4)
- PRDM4: (potential, p 2.10e-5)
- SEC23A: (potential, p 7.65e-4)
- PLAA: (potential, p 4.18e-4)
- ZNF195: (potential, p 8.05e-4)
- DERL1: (potential, p 5.69e-4)
- PEA15: (potential, p 2.99e-4)
- SYNPO: (potential, p 4.50e-4)
- P4HB: (potential, p 3.87e-4)
- NID2: (potential, p 1.09e-4)
- SLC39A8: (potential, p 2.10e-4)
- ACTR3: (potential, p 3.01e-5)
- PRKCA (protein kinase C alpha): (potential, p 3.97e-4)
- TSLIG2: (potential, p 9.19e-4)
- ZNF256: (potential, p 3.92e-4)
- MED17: (potential, p 3.15e-4)
- WDR43: (potential, p 7.19e-4)
- ITGB6: (potential, p 6.85e-4)
- NCKAP5L: (potential, p 2.16e-4)
- FAM222B: (potential, p 7.65e-4)
- ANKRD9: (potential, p 5.90e-4)
- MAFK: (potential, p 3.49e-4)
- EPS15: (potential, p 3.85e-4)
- ZNF281: (potential, p 9.67e-5)
- RNF2: (potential, p 2.75e-4)
- ZSCAN29: (potential, p 1.91e-4)
- HSD17B4: (potential, p 6.81e-4)
- CXCL3: (potential, p 7.47e-5)
- ZMYND8: (potential, p 6.43e-4)
- MAP3K4: (potential, p 7.85e-4)
- TMEM135: (potential, p 4.16e-4)
- ELOA: (potential, p 7.67e-4)
- SYDE1: (potential, p 1.52e-4)
- ELOVL1 (ELOVL fatty acid elongase 1): (potential, p 1.88e-4)
- IGFBP7 (insulin like growth factor binding protein 7): (potential, p 5.56e-4)
- DCAF5: (potential, p 8.66e-4)
- TMEM98: (potential, p 2.76e-5)
- HM13: (potential, p 1.43e-4)
- SHANK2: (potential, p 4.85e-5)
- ASPH: (potential, p 9.40e-7)
- PLEKHG4B: (potential, p 3.33e-4)
- ITGAV (integrin subunit alpha V): (potential, p 9.83e-4)
- FNDC3A: (potential, p 3.50e-4)
- STX7: (potential, p 6.87e-6)
- IGF2R: (potential, p 1.44e-4)
- USO1: (potential, p 8.70e-5)
- ADCY6 (adenylate cyclase 6): (potential, p 8.38e-4)
- ZDHHC20: (potential, p 2.99e-4)
- MSRB3: (potential, p 1.39e-5)
- KLF6: (potential, p 3.01e-4)
- KRABD5 (KRAB domain containing 5): (potential, p 6.78e-4)
- CLASP2: (potential, p 4.62e-4)
- ARHGEF2: (potential, p 9.66e-4)
- TARBP1: (potential, p 2.08e-4)
- PMEPA1: (potential, p 3.40e-6)
- BNIP3: (potential, p 1.82e-4)
- CNOT12: (potential, p 6.85e-4)
- CPEB2: (potential, p 8.00e-5)
- RAB5C: (potential, p 8.83e-4)
- SLC30A1: (potential, p 1.48e-4)
- AP1S1: (potential, p 1.58e-6)
- MTMR4: (potential, p 5.48e-4)
- SHC1: (potential, p 2.78e-4)
- ATOSA: (potential, p 2.42e-4)
- ZNF92 (zinc finger protein 92): (potential, p 1.77e-4)
- TASOR2: (potential, p 9.03e-4)
- CCDC71L: (potential, p 1.07e-4)
- JCAD: (potential, p 3.38e-5)
- LOC128706665: (potential, p 4.97e-5)
- RSPH3: (potential, p 7.34e-5)
- SLC35F2: (potential, p 6.77e-4)
- SERPINA3: (potential, p 3.46e-5)
- YRDC: (potential, p 5.32e-4)
- PCDHGC3: (potential, p 9.03e-5)
